# TG(22:2(13Z,16Z)/20:4(5Z,8Z,11Z,14Z)/20:5(5Z,8Z,11Z,14Z,17Z))

Organism: Homo sapiens
Source: Harmonizome dataset HMDB Metabolites of Enzymes
Set type: metabolite
Association: protein-metabolite associations by manual literature curation
Measurement: association by literature curation

Genes (34):
APOA1, APOA4, APOA5, APOB, APOC3, APOE, CD36, CEL, CES1, CETP, CPT1A, CPT1B, CPT2, DGAT1, DGAT2, LIPA, LIPC, LIPE, LIPF, LIPG, LPL, MGLL, MOGAT1, MOGAT2, MOGAT3,
MTTP, P4HB, PLB1, PNLIP, PNLIPRP1, PNLIPRP2, PNPLA3, PNPLA4, SLC27A1

Link: http://www.hmdb.ca/metabolites/HMDB54537
